she
Homo sapiens, Harmonizome dataset GeneRIF Biological Term Annotations

Src homology 2 domain containing E.  (NCBI Entrez Gene Database, 126669)

Set type: biological term
Association: gene-biological term associations from literature-supported statements describing functions of genes
Measurement: association by literature curation

Genes (12):
PLEKHA7, CYP3A7, NOD2, AURKA, ACE, AGTR1, NOTCH3, GJC2, CACNB2, SHE, CYP17A1, SLC6A4
